Organism: Sus scrofa
Source: Gene Ontology annotations
Aspect: biological process
Evidence codes: IEA electronic annotation

Genes annotated directly (1):
- ACE (angiotensin I converting enzyme): involved in, IEA

GO term: cell proliferation in bone marrow
The multiplication or reproduction of cells, resulting in the expansion of a cell population in the bone marrow.
Identifier: GO:0071838
Synonyms: bone marrow cell proliferation
Parent terms: is a cell population proliferation
